Organism: Homo sapiens
Source: ChEA3 tissue library, cervix
Content: genes co-expressed with the factor in samples of this tissue

Co-expressed genes (300):
LRTOMT, FAM177A1, UTP11, COX18, RP11-1016B18.1, TRAPPC4, SAR1B, ZNF432, METTL2B, DZANK1, GTF2IRD2, SULT2A1, IGHVII-30-43, WDR17, GABRB3, ZNF20, ZNHIT1, PKNOX1, ZNF677, RP11-58E21.1, GABPB2, ZNF829, LRRC57, AC092933.4, RP11-2I17.1,
ACSBG1, OLA1P2, CPAMD8, FAM221A, ZNF726, ABHD1, PCDHGA8, SNX22, IFT22, RP11-286N22.8, ZIM3, AC111200.2, NWD1, ZNF487, BCAS4, KCNA7, RPLP0P2, DEPDC4, CA5A, TSLIG3C, ZNF439, RP11-229P13.2, RSPH3, PDCD6IPP2, SMIM19,
NOS2P3, C6orf141, KCNJ6, ZNF843, SPN, SLC24A4, TIPE3, ZBTB8B, PRSS27, SYT5, ATP1A4, VSIG1, ZNF99, CFAP299, RP13-198D9.4, KCNG4, EXOSC1, ZNF253, RP11-390M11.1, ZNF830, SLC51A, TAF8, ZNF394, LRMDA, AMD1P4,
RP3-499B10.3, PTPN7, CTB-134H23.3, TMEM116, MYL10, PCDHA9, RP11-597D13.7, ZNF101, OPA3, ZNF552, ST18, NPFFR1, ZNF716, ZNF430, OPRD1, ORAI2, TMEM145, GFI1B, AGXT, SNX29P2, LY6G5C, ZNF540, DEMA1, CEP112, TBC1D27P,
ZSWIM7, TRIM69, SLC7A7, PNLIPP1, C2, GUSBP5, NPAP1P2, FBXL18, CIART, LIPT1, ZNF321P, ZNF793, ENDOV, NIBAN3, COL9A1, GNG4, AC004953.1, IPO5P1, RPS11P6, THAP6, RINL, ZNF264, AL354828.2, SAG, SLC36A2,
PRKAB1, CD209, USHBP1, RAB21, SSTR2, AC074019.2, KBTBD12, CCDC30, USP9Y, RP5-1000K24.2, CATSPERG, CCDC27, TMEM138, ZNF567, FTLP10, DYNC2LI1, TCF23, DOCK8-AS1, MRPL57, BEST1, CFAP107, KANK3, ARHGAP42P4, PPM1K, OTUD6A,
MPLKIP, TLR7, TMEM266, PDE4C, SLC19A3, PRND, DHRS7B, CTB-50L17.14, LYRM2, ABRAXAS1, AK7, GNRHR2, AC136289.1, PDE6A, RP4-701O16.5, AC027612.3, CRCP, PAAF1, POMZP3, GAPDHP72, PADI4, RP11-74M13.4, HYPK, SPACA9, MRPS23,
PAK3, PDE1B, FAM151B, SVIP, SLC30A8, AP006285.1, AP006285.2, XXBAC-BCX105G6.12, TNFRSF9, SLC4A8, GTPBP10, ILKAP, RP11-648O15.1, IL17RE, C15orf40, MTFMT, INIP, C12orf43, MDS2, NLGN4Y, ZNF737, ZNF554, TNFSF14, MRPL48, RP11-580J4.1,
SLC35E2A, PMCHL2, TBCCD1, C4orf36, SENP2, SLFN12L, DNAH9, UEVLD, IKZF3, PCDH11X, BCDIN3D, SMIM22, MR1, P2RX5-TAX1BP3, CYB561A3, AC098614.2, ZSCAN5A, SLC11A1, FNBP1P1, ZNF114, PABIR3, DLEC1, CCDC141, RP11-302B13.1, BCAS1,
AS3MT, GTF2IRD2P1, RP11-231P20.6, RP11-457M11.6, CCL5, PLA2G4C, LRRC37A5P, LRRC25, GP2, SMIM11B, CYCSP35, HERC2P8, CELP, TMEM130, ZP3, LYPD5, FHIT, PTPN2, TRAPPC2, AL353898.1, ZNF70, LLPH, HUS1, RABEPK, ACP3,
DMC1, RNF157, FSD1, HERC2P5, CCL16, NPHP1, ZNF543, GSTT4, C9orf85, CLEC3A, TMEM106A, RPS20P22, CCDC24, ALG11, AC145141.1, ITIH5, SLC52A1, LYRM4, RAB36, TULP2, AP4S1, RP11-791G16.2, CNTNAP2, GEMIN6, POLN,
DAND5, CCDC150, ASPA, AIRIM, ZNF713, FANCD2OS, ZNF506, MITD1, SEPTIN14, ZFP82, RP11-113I24.1, SYP, TSLIG1, ZNF250, CFAP251, RP11-586D19.1, TTLL10, AC105443.2, SERTAD1, RPS6P20, ZC3H12D, E2F3P2, TIMM50, EIF1AD, NSG1

Transcription factor: ZNF669 (zinc finger protein 669)
